# Homocysteine measurement

Organism: Homo sapiens
Source: Enrichr library DisGeNET
Set type: genes associated with a disease
Resource: https://www.disgenet.org

Genes (18):
SLC17A3 CD2AP CPS1 CUBN FANCA TRDMT1 GABBR2 GTPBP10 PRDX1 MTHFR C1orf167 NOX4 CBS ALDH1L1-AS2 MTR ADAMTS13 FGF21 PSPH
